ABplpp
Caenorhabditis elegans, Alliance of Genome Resources curated wild-type expression

embryonic cell

Identifier: WBbt:0006353
Parent terms: is a embryonic cell

Genes expressed here (19):
- ceh-13 (Homeobox protein ceh-13): (Nematoda Life Stage, immunohistochemistry) PMID:10068646; (Nematoda Life Stage, immunohistochemistry) PMID:9334268; 1 more
- ceh-43 (Homeobox domain-containing protein;Homeobox protein ceh-43): (Nematoda Life Stage, in situ reporter) PMID:11747075
- cnd-1 (Neurogenic differentiation factor 1): (Nematoda Life Stage, in situ reporter) PMID:18587405; (Nematoda Life Stage, in situ reporter) PMID:10976055
- egl-18 (Putative transcription factor egl-18): (Nematoda Life Stage, in situ reporter) PMID:11532911
- elt-6 (Transcription factor elt-6): (Nematoda Life Stage, in situ reporter) PMID:11532911
- glp-1 (glp-1/Notch intracellular domain): (Nematoda Life Stage, immunohistochemistry) PMID:8168128
- inx-3 (Innexin-3): (Nematoda Life Stage, immunohistochemistry) PMID:12679112
- mes-3 (Polycomb protein mes-3): (Nematoda Life Stage, immunohistochemistry) PMID:11729149
- mrg-1 (Mortality factor related protein 1): (Nematoda Life Stage, immunohistochemistry) PMID:17215300
- nhr-2 (Nuclear hormone receptor family member nhr-2): (Nematoda Life Stage, immunohistochemistry) PMID:9133437; (Nematoda Life Stage, in situ reporter) PMID:9133437
- plp-1 (Transcriptional activator plp-1): (Nematoda Life Stage, immunohistochemistry) PMID:19084000
- ref-1 (Regulator of fusion ref-1): (Nematoda Life Stage, in situ reporter) PMID:16376329
- scc-1 (Sister chromatid cohesion protein 1): (Nematoda Life Stage, immunohistochemistry) PMID:12808038
- sdz-33 (F-box associated domain-containing protein sdz-33): (Nematoda Life Stage, in situ reporter) PMID:15581881
- sdz-36 (SKN-1 Dependent Zygotic transcript): (Nematoda Life Stage, in situ reporter) PMID:15581881
- sdz-4 (F-box domain-containing protein): (Nematoda Life Stage, in situ reporter) PMID:15581881
- sun-1 (Sun domain-containing protein 1): (Nematoda Life Stage, immunohistochemistry) PMID:15100407
- ten-1 (EGF-like domain-containing protein;Teneurin-1;Tox-GHH domain-containing protein): (Nematoda Life Stage, in situ reporter) PMID:15936327
- unc-40 (Netrin receptor unc-40): (Nematoda Life Stage, in situ reporter) PMID:8861903
